# tubulin binding (GO:0015631)

Organism: Caenorhabditis elegans
Source: WormEnrichr library GO Molecular Function AutoRIF Predicted zscore
Set type: genes predicted for the term from their co-expression with genes already linked to it

Genes (200):
aakg-1, acl-8, acly-2, acs-13, agef-1, akap-1, alkb-8, attf-3, B0511.12, bath-40, bris-1, C01F1.6, C06A1.4, C10G11.6, cand-1, cbd-1, ced-3, cept-2, cgh-1, chc-1, cip-2A, clh-5, cmtr-1, cnk-1, cnt-1,
cogc-1, cpg-1, cul-3, cyld-1, D1044.6, dab-1, daf-2, dagl-2, dgk-4, dgk-5, dhhc-8, dkf-2, dock-11, dpf-5, dyn-1, eat-6, efr-3, egg-6, egl-4, F26F2.7, F30F8.10, F41H10.3, F44E7.4, F54E12.2, F56C9.10,
fnip-2, fzr-1, gap-3, gex-3, gfat-1, gfat-2, gld-4, gldi-2, gyf-1, hecd-1, hipr-1, hpo-11, hpo-27, hrde-1, hsp-1, hsp-110, hsp-6, hsp-90, hum-1, hum-2, ilcr-2, imph-1, inpp-4B, itsn-1, K12D12.5,
kdin-1, kin-4, larp-1, let-711, let-765, lin-36, lin-41, lst-6, luc-7L3, M01B12.4, M04F3.5, M106.2, maco-1, magu-1, maph-1.2, marc-6, max-2, mca-3, mrck-1, mrp-4, mrp-7, mtm-10, mtm-6, nhl-2, npp-12,
npp-14, npp-7, npp-9, nprt-1, nsf-1, nte-1, ntl-3, nxf-1, pad-1, par-1, par-3, par-4, parp-1, pcf-11, pde-2, phkb-1, phkg-1, pifk-1A, pipp-4P, pitr-1, pld-1, plx-1, pmr-1, pod-1, pqn-20,
pqn-87, psme-4, ptc-1, puf-10, pygl-1, qui-1, R06F6.8, rabx-5, rbc-2, rde-12, reps-1, rike-1, rme-8, rpn-1, rpn-2, rskn-1, sax-7, scav-2, scpr-1, sec-16A.1, sel-2, skn-1, slmp-1, snf-6, ssl-1,
T04A8.7, T04C9.1, T19B4.5, taf-6.2, tat-3, tbc-14, tbc-17, tbc-9, tcer-1, top-3B, trp-4, tsg-101, ttc-7, tub-2, uba-1, ubxn-3, unc-11, unc-116, unc-16, unc-26, unc-40, vab-1, vbh-1, vps-11, vps-15,
vps-35, vps-50, vps-54, wago-1, wve-1, xpd-1, Y39A1A.22, Y41D4B.4, Y50D7A.8, Y51F10.3, Y53F4B.18, Y54G11A.1, Y55B1AR.2, Y56A3A.16, Y57A10A.31, Y59A8B.21, Y65A5A.2, Y71F9B.6, Y71G10AR.4, Y71G12B.13, Y75B8A.13, zfr-1, ZK688.5, zyg-8, zyg-9
